GO term: double-stranded RNA immune receptor activity
Species: Rattus norvegicus
Database: Gene Ontology annotations
Description: Combining with a double-stranded RNA and transmitting the signal to initiate an innate immune response.
Identifier: GO:7770072
Synonyms: dsRNA immune receptor activity
Parent terms: is a pattern recognition receptor activity
Child terms with annotated genes: left-handed Z-RNA immune receptor activity (1)
Aspect: molecular function
Evidence codes: ISO sequence orthology; ISS sequence or structural similarity

Genes annotated directly (1):
- Nlrp6 (NLR family, pyrin domain containing 6): enables, ISS; ISO

Further genes annotated to more specific terms (1):
- Zbp1 (Z-DNA binding protein 1)
